Organism: Homo sapiens
Source: ChIP-Atlas target genes
Method: ChIP-seq peaks within 5 kb of the transcription start site, averaged over public experiments; at most 1,000 genes are listed

Genes ranked by mean peak score (66):
GTPBP6 COL23A1 MTRNR2L1 FRG2C TTC1 DUX4 LOC102724652 CRYAA STAT6 CCDC200 CASC3 USP17L22 USP17L20 CNOT3 CYP4F11 CDON FCMR POLR2J3 TLCD5 FRG2 NTN5 ZNF829 ZNF568 CPPED1 ELOVL2
TEX19 BCL9 GPR137 OTULINL GBA1 RRN3 ZNF233 SPRING1 RNFT2 WASF2 ZNF571 ZNF540 ZNF790 ZNF345 SPAG9 RND1 MTO1 LYPD5 WNT7B RAD52 ZNF773 ACTN2 ZNF629 COL6A1 CA11
ZNF527 ZNF71 PROZ ARFGEF2 USP17L21 USP17L18 USP17L12 USP17L11 RAB3C SRFBP1 TMEM107 ARSA MCOLN1 STX4 ZNF383 ZNF260

Factor: ZNF404 (zinc finger protein 404)
